# Bardet-Biedl syndrome

Organism: Homo sapiens
Source: Alliance of Genome Resources disease annotations
Evidence codes: IAGP association of genotype and phenotype; IEA electronic annotation; IGI genetic interaction

A syndrome that results from mutations in multiple BBS genes affecting cellular cilia structure or function (ciliopathy) resulting in variable presentation and characterized principally by obesity, retinitis pigmentosa, vision loss, polydactyly, mental retardation, hypogonadism, and renal failure in some cases.

Associated genes (18):
- ARL6 (ARF like GTPase 6): implicated via orthology, IEA based on arl-6 (Cel) | implicated, IAGP PMID:15314642
- BBS1 (Bardet-Biedl syndrome 1): implicated via orthology, IEA based on bbs-1 (Cel), bbs1 (Dre) | implicated, IAGP PMID:12524598
- BBS10 (Bardet-Biedl syndrome 10): implicated, IGI PMID:24746959
- BBS2 (Bardet-Biedl syndrome 2): implicated via orthology, IEA based on bbs-2 (Cel), bbs2 (Dre) | implicated, IAGP PMID:11285252
- BBS4 (Bardet-Biedl syndrome 4): implicated via orthology, IEA based on bbs-4 (Cel), bbs4 (Dre)
- BBS5 (Bardet-Biedl syndrome 5): implicated, IAGP PMID:15137946 | implicated via orthology, IEA based on bbs-5 (Cel)
- BBS7 (Bardet-Biedl syndrome 7): implicated via orthology, IEA based on osm-12 (Cel) | implicated, IAGP PMID:12567324
- BBS9 (Bardet-Biedl syndrome 9): implicated, IAGP PMID:16380913 | implicated via orthology, IEA based on bbs-9 (Cel)
- CCDC28B (coiled-coil domain containing 28B): implicated, IAGP PMID:16327777
- CEP131 (centrosomal protein 131): implicated via orthology, IEA based on cep131 (Dre)
- MKKS (MKKS centrosomal shuttling protein): implicated, IAGP PMID:10973251
- MKS1 (MKS transition zone complex subunit 1): implicated, IAGP PMID:18327255
- NPHP1 (nephrocystin 1): implicated, IGI PMID:24746959
- SCAPER (S-phase cyclin A associated protein in the ER): implicated via orthology, IEA based on ssp3 (Dme)
- TBC1D32 (TBC1 domain family member 32): implicated via orthology, IEA based on Tbc1d32 (Mmu)
- TMEM67 (transmembrane protein 67): implicated, IAGP PMID:18327255
- TRIM32 (tripartite motif containing 32): implicated, IAGP PMID:16606853
- TTC8 (tetratricopeptide repeat domain 8): implicated, IAGP PMID:14520415 | implicated via orthology, IEA based on bbs-8 (Cel)

Further genes annotated to more specific terms (11):
- BBS12 (Bardet-Biedl syndrome 12)
- CCT5 (chaperonin containing TCP1 subunit 5)
- IFT27 (intraflagellar transport 27)
- CEP290 (centrosomal protein 290)
- SDCCAG8 (SHH signaling and ciliogenesis regulator SDCCAG8)
- CFAP418 (cilia and flagella associated protein 418)
- BBIP1 (BBSome interacting protein 1)
- WDPCP (WD repeat containing planar cell polarity effector)
- LZTFL1 (leucine zipper transcription factor like 1)
- IFT74 (intraflagellar transport 74)
- IFT172 (intraflagellar transport 172)

Identifier: DOID:1935
Parent terms: is a autosomal recessive disease; is a ciliopathy; is a hypothalamic disease; is a syndrome
Child terms with annotated genes: Bardet-Biedl syndrome 20 (1); Bardet-Biedl syndrome 21 (1); Bardet-Biedl syndrome 22 (1); Bardet-Biedl syndrome 1 (3); Bardet-Biedl syndrome 2 (1); Bardet-Biedl syndrome 3 (1); Bardet-Biedl syndrome 4 (1); Bardet-Biedl syndrome 5 (1); Bardet-Biedl syndrome 6 (1); Bardet-Biedl syndrome 7 (1); Bardet-Biedl syndrome 8 (1); Bardet-Biedl syndrome 9 (1); Bardet-Biedl syndrome 10 (2); Bardet-Biedl syndrome 11 (1); Bardet-Biedl syndrome 12 (1); Bardet-Biedl syndrome 13 (1); Bardet-Biedl syndrome 14 (2); Bardet-Biedl syndrome 15 (1); Bardet-Biedl syndrome 16 (1); Bardet-Biedl syndrome 17 (1); Bardet-Biedl syndrome 18 (1); Bardet-Biedl syndrome 19 (1)
